Relations of Homo sapiens KLHL10 in curated interaction databases, through Pathway Commons

KLHL10 interacts with ABRAXAS2 (IntAct/BioGRID) [PMID 28514442]; BAG3 (BioGRID) [PMID 33961781]; BAG5 (IntAct/BioGRID) [PMID 28514442, 33961781]; BCL2L11 (IntAct/BioGRID) [PMID 28514442, 33961781]; C15orf39 (IntAct/BioGRID) [PMID 28514442, 33961781]; COPS2 (IntAct/BioGRID) [PMID 28514442, 33961781]; COPS3 (IntAct/BioGRID) [PMID 28514442, 33961781]; COPS4 (IntAct/BioGRID) [PMID 28514442, 33961781]; COPS5 (IntAct/BioGRID) [PMID 28514442, 33961781]; COPS6 (IntAct/BioGRID) [PMID 28514442, 33961781]; COPS7A (IntAct/BioGRID) [PMID 28514442, 33961781]; COPS7B (IntAct/BioGRID) [PMID 28514442, 33961781]; COPS8 (BioGRID) [PMID 33961781]; CORO6 (BioGRID) [PMID 33961781]; CUL3 (IntAct/BioGRID) [PMID 28514442, 33961781]; DDA1 (BioGRID) [PMID 37689310]; DNAJB5 (IntAct/BioGRID) [PMID 28514442, 33961781]; DUS3L (BioGRID) [PMID 33961781]; FBXL17 (IntAct/BioGRID) [PMID 28514442, 33961781]; FDXR (IntAct/BioGRID) [PMID 28514442, 33961781]; GPS1 (IntAct/BioGRID) [PMID 28514442, 33961781]; GSTO2 (IntAct/BioGRID) [PMID 32296183]; HELZ (BioGRID) [PMID 33961781]; HERC4 (IntAct/BioGRID) [PMID 28514442, 33961781]; HOOK3 (IntAct/BioGRID) [PMID 28514442, 33961781].
KLHL10 interacts with HSP90AA1 (BioGRID) [PMID 22939624]; HSP90AB1 (IntAct) [PMID 22939624]; HSPA8 (IntAct/BioGRID) [PMID 28514442, 33961781]; KIRREL1 (IntAct/BioGRID) [PMID 28514442, 33961781]; MTO1 (IntAct/BioGRID) [PMID 28514442]; MVK (IntAct/BioGRID) [PMID 28514442, 33961781]; NUDCD3 (IntAct) [PMID 25036637]; OSBPL11 (BioGRID) [PMID 33961781]; PDCD2L (IntAct/BioGRID) [PMID 28514442, 33961781]; PRMT3 (IntAct/BioGRID) [PMID 28514442, 33961781]; PSME4 (IntAct/BioGRID) [PMID 28514442, 33961781]; PXDNL (BioGRID) [PMID 33961781]; RAD51C (IntAct/BioGRID) [PMID 28514442, 33961781]; SIMC1 (IntAct/BioGRID) [PMID 28514442, 33961781]; SNX1 (IntAct/BioGRID) [PMID 28514442, 33961781]; SNX5 (IntAct/BioGRID) [PMID 28514442, 33961781]; STAT2 (IntAct/BioGRID) [PMID 28514442, 33961781]; SUGT1 (IntAct) [PMID 25036637]; TAB1 (IntAct/BioGRID) [PMID 28514442]; TMOD1 (BioGRID) [PMID 33961781]; UBXN1 (IntAct/BioGRID) [PMID 28514442]; VHL (BioGRID) [PMID 35205757].
KLHL10 is in a complex with CUL3 (IntAct) [PMID 14681455, 24959344, 29249570, 35580799]; RBX1 (IntAct) [PMID 14681455, 24959344, 29249570, 35580799].